Organism: Homo sapiens
Source: Enrichr library Rummagene kinases
Set type: gene sets mined from supplementary tables of open-access papers
Resource: https://rummagene.com/

Genes (247):
AASDH, ABCG2, ABRAXAS1, ADAMTS3, ADGRL3, ADH1A, ADH1B, ADH1C, ADH4, ADH5, ADH7, AFF1, AFM, AFP, AIMP1, ALB, AMBN, AMTN, ANKRD17, ANTXR2, ANXA3, AREG, ARHGAP24, ARHGEF38, ARL9,
ART3, ATOH1, ATP10D, BANK1, BDH2, BMP2K, BMP3, BMPR1B, BTC, CABS1, CCDC158, CCNG2, CCNI, CCSER1, CDKL2, CDS1, CENPC, CENPE, CEP135, CFAP299, CHIC2, CISD2, CLOCK, CNGA1, CNOT6L,
COMMD8, COPS4, COQ2, CORIN, COX18, COX7B2, CRACD, CSN1S1, CSN2, CSN3, CWH43, CXCL1, CXCL10, CXCL11, CXCL13, CXCL2, CXCL3, CXCL5, CXCL6, CXCL9, CXXC4, DAPP1, DCK, DCUN1D4, DDIT4L,
DMP1, DNAJB14, DSPP, EIF4E, EMCN, ENAM, ENOPH1, EPGN, EPHA5, EREG, EXOC1, FAM13A, FAM47E, FAM47E-STBD1, FGF5, FIP1L1, FRAS1, FRYL, G3BP2, GABRA4, GABRB1, GC, GK2, GNRHR, GPRIN3,
GRID2, GRSF1, GSTCD, GSX2, H2AZ1, HELQ, HERC3, HERC6, HNRNPD, HNRNPDL, HOPX, HPGDS, HPSE, HSD17B11, HSD17B13, IBSP, IGFBP7, INTS12, JCHAIN, KDR, KIT, KLHL8, LAMTOR3, LIN54, LNX1,
LRRC66, MANBA, MAPK10, MEPE, METAP1, MMRN1, MOB1B, MRPL1, MRPS18C, MTHFD2L, MTTP, NAAA, NAP1L5, NFKB1, NFXL1, NIPAL1, NKX6-1, NMU, NOA1, NPFFR2, NPNT, NUDT9, NUP54, OCIAD1, OCIAD2,
ODAM, ODAPH, PAICS, PAQR3, PARM1, PDCL2, PDGFRA, PDHA2, PDLIM5, PF4, PF4V1, PIGY, PKD2, PLAC8, POLR2B, PPA2, PPAT, PPBP, PPEF2, PPM1K, PPP3CA, PRDM8, PRKG2, PRR27, PTPN13,
RAP1GDS1, RASGEF1B, RASL11B, RASSF6, RCHY1, REST, RUFY3, SCARB2, SCFD2, SDAD1, SEC31A, SGCB, SHROOM3, SLAIN2, SLC10A4, SLC10A6, SLC39A8, SLC4A4, SLC9B1, SLC9B2, SMARCAD1, SMR3A, SMR3B, SNCA, SOWAHB,
SPARCL1, SPATA18, SPINK2, SPP1, SRD5A3, SRP72, STAP1, STBD1, STPG2, SULT1B1, SULT1E1, SYT16, TACR3, TBCK, TEC, TECRL, TET2, TIGD2, TMEM150C, TMEM165, TMPRSS11A, TMPRSS11B, TMPRSS11D, TMPRSS11E, TMPRSS11F,
TRMT10A, TSPAN5, TXK, UBA6, UBE2D3, UGT2A1, UGT2A2, UGT2A3, UGT2B10, UGT2B11, UGT2B15, UGT2B17, UGT2B28, UGT2B4, UGT2B7, UNC5C, USO1, USP46, UTP3, WDFY3, YTHDC1, ZAR1

Gene set: PMC5189935-pmed.1002201.s013.xlsx-HR HER2- Deletion-4Q13 3 ERBB2
Study: PMC5189935
